MP_ABNORMAL_MEIOSIS
Mus musculus, MSigDB 2026.2.Mm, Mammalian Phenotype Ontology

anomaly in the process of nuclear division that results in gametes with one half the normal number of the original cell

Exact source: MP:0001930

Members (252):
1700028K03Rik, 1700102P08Rik, 4930447C04Rik, Adad2, Ago4, Agpat1, Akap1, Akap9, Ankrd31, Ar, Asz1, Atf7ip2, Atm, Atr, Bax, Bend2, Brdt, Brip1, Brme1, Brwd1, Bsg, Btrc, Bud31, Ccna1, Ccnb1ip1,
Ccnb3, Ccne2, Cdc14a, Cdc20, Cdc23, Cdc25b, Cdk2, Cdkn2d, Cenpv, Cep250, Cep63, Cga, Chtf18, Cks2, Clspn, Cnbd2, Cntd1, Cpeb1, Crem, Ctcfl, Cul4a, Cyp26b1, Dcaf17, Ddx4, Dicer1,
Dmc1, Dmrt1, Dmrtb1, Dmrtc2, Dnmt3c, Dnmt3l, Egr4, Ehd1, Eif4g3, Ewsr1, Exo1, Fanca, Fancd2, Fbxo38, Fbxo43, Fbxo47, Figla, Fkbp6, Fmn2, Fmr1, Fus, Gal3st1, Gja4, Gm38999, Gnpat,
Gnrh1, Gnrhr, Gpr3, Gt(ROSA)26Sor, Gtsf1, H2ax, H3f4, Hadh, Henmt1, Hfm1, Hmmr, Hormad1, Hormad2, Hsf1, Hsf2, Hsf2bp, Hsf5, Hsp90aa1, Hspa2, Hspa4, Hspbp1, Ift56, Ing2, Kash5, Katnb1,
Kctd19, Kif18a, Kiss1r, Kl, Lfng, Lmna, Lsm14b, M1ap, Mael, Majin, Map2, Map7, Marf1, Mcm8, Mcm9, Mcmdc2, Mcph1, Mei1, Mei4, Meikin, Meiob, Meioc, Meiosin, Mgat2, Mir202,
Mlh1, Mlh3, Mnd1, Morc1, Morc2b, Mos, Mov10l1, Mrnip, Msh4, Msh5, Mybl1, Ndc1, Ndrg3, Nedd4, Nemp1, Nkapl, Nos2, Nos3, Nppc, Npr2, Nr2c2, Nxf2, Pabpc1l, Patl2, Pde3a,
Piwil1, Piwil2, Piwil4, Pld6, Pms2, Pold3, Poln, Ppp1cc, Ppp2r1b, Prdm9, Prokr2, Prr19, Psma8, Psmc3ip, Pth2, Rad21, Rad21l, Rad51ap2, Rad51c, Ranbp9, Rbmxl2, Rec114, Rec8, Redic1, Rnf17,
Rnf212, Rnf216, Rpl10l, Rspo1, Scai, Scarb1, Scmh1, Setx, Sgo2a, Shcbp1l, Shoc1, Siah1a, Sirt1, Slc19a2, Slc25a31, Smc1b, Spast, Spata22, Spdya, Spidr, Spin1, Spo11, Spocd1, Stag3, Stra8,
Stx2, Sun1, Swsap1, Syce1, Syce2, Syce3, Sycp1, Sycp2, Sycp3, Tafazzin, Tcfl5, Tdrd12, Tdrd5, Tdrd9, Tdrkh, Tent5b, Tent5c, Terb1, Terb2, Terc, Tesmin, Tet1, Tex11, Tex12, Tex14,
Tex15, Tex19.1, Tmprss12, Top3b, Top6bl, Topaz1, Trim41, Trip13, Trp73, Tsc22d3, Tsn, Ubb, Ube2b, Ube2j2, Ube2s, Ubr2, Vrk1, Wdr62, Ythdc2, Zar1, Zar1l, Zc3hc1, Zcchc8, Zcwpw1, Zfp541,
Zmym3, Zswim7
